# PD-0166285

Organism: Homo sapiens
Source: DGIdb

Targets (52):
- ABL1 (ABL proto-oncogene 1, non-receptor tyrosine kinase): DTC
- ACVR1 (activin A receptor type 1): DTC
- ALK (ALK receptor tyrosine kinase): DTC
- AURKB (aurora kinase B): DTC
- BTK (Bruton tyrosine kinase): DTC
- CSF1R (colony stimulating factor 1 receptor): DTC
- EGFR (epidermal growth factor receptor): inhibitor; ChEMBL
- FGFR1 (fibroblast growth factor receptor 1): inhibitor; ChEMBL, DTC
- FLT1 (fms related receptor tyrosine kinase 1): DTC
- FLT3 (fms related receptor tyrosine kinase 3): DTC
- FYN (FYN proto-oncogene, Src family tyrosine kinase): DTC
- IGF1R (insulin like growth factor 1 receptor): DTC
- IKBKE (inhibitor of nuclear factor kappa B kinase subunit epsilon): DTC
- JAK2 (Janus kinase 2): DTC
- JAK3 (Janus kinase 3): DTC
- KDR (kinase insert domain receptor): DTC
- LCK (LCK proto-oncogene, Src family tyrosine kinase): DTC
- LRRK2 (leucine rich repeat kinase 2): DTC
- LTK (leukocyte receptor tyrosine kinase): DTC
- MAP2K1 (mitogen-activated protein kinase kinase 1): DTC
- MAP2K2 (mitogen-activated protein kinase kinase 2): DTC
- MAP4K2 (mitogen-activated protein kinase kinase kinase kinase 2): DTC
- MAP4K4 (mitogen-activated protein kinase kinase kinase kinase 4): DTC
- MAP4K5 (mitogen-activated protein kinase kinase kinase kinase 5): DTC
- MAPK14 (mitogen-activated protein kinase 14): DTC
- MAPK8 (mitogen-activated protein kinase 8): DTC
- MAPK9 (mitogen-activated protein kinase 9): DTC
- MET (MET proto-oncogene, receptor tyrosine kinase): DTC
- MINK1 (misshapen like kinase 1): DTC
- MST1R (macrophage stimulating 1 receptor): DTC
- NTRK1 (neurotrophic receptor tyrosine kinase 1): DTC
- NTRK2 (neurotrophic receptor tyrosine kinase 2): DTC
- NTRK3 (neurotrophic receptor tyrosine kinase 3): DTC
- PAK4 (p21 (RAC1) activated kinase 4): DTC
- PDGFRA (platelet derived growth factor receptor alpha): DTC
- PDGFRB (platelet derived growth factor receptor beta): inhibitor; ChEMBL, DTC
- PRKAA1 (protein kinase AMP-activated catalytic subunit alpha 1): DTC
- PRKACA (protein kinase cAMP-activated catalytic subunit alpha): DTC
- PRKD3 (protein kinase D3): DTC
- PRKX (protein kinase cAMP-dependent X-linked catalytic subunit): DTC
- PTK2 (protein tyrosine kinase 2): DTC
- RET (ret proto-oncogene): DTC
- RPS6KA3 (ribosomal protein S6 kinase A3): DTC
- SRC (SRC proto-oncogene, non-receptor tyrosine kinase): inhibitor; ChEMBL
- STK17A (serine/threonine kinase 17a): DTC
- STK3 (serine/threonine kinase 3): DTC
- SYK (spleen associated tyrosine kinase): DTC
- TAOK1 (TAO kinase 1): DTC
- TNK2 (tyrosine kinase non receptor 2): DTC
- TYRO3 (TYRO3 protein tyrosine kinase): DTC
- WEE1 (WEE1 G2 checkpoint kinase): DTC
- YES1 (YES proto-oncogene 1, Src family tyrosine kinase): DTC
